OMIM Gene-Disease Associations
Organism: Homo sapiens
Source: Harmonizome
Disease- or phenotype-causing gene mutations for heritable human diseases or phenotypes curated from biomedical publications

charcot-marie-tooth disease, dominant intermediate f: GNB4
nanophthalmos 3: NNO3
stiff skin syndrome: FBN1
mental retardation, x-linked 9: FTSJ1
{neuroblastoma, susceptibility to, 4}: NBLST4
{leprosy, susceptibility to, 4}: LTA
basal laminar drusen: CFH
  OMIM mapping confirmed by DO. [SN]. (Human Disease Ontology, DOID_2569)
leukodystrophy, adult-onset, autosomal dominant: LMNB1
{osteoarthritis susceptibility 6}: OS6
epidermolysis bullosa simplex-mp: KRT5
microcephaly and chorioretinopathy, autosomal recessive, 1: TUBGCP6
mitochondrial dna depletion syndrome 7 (hepatocerebral type): TWNK
schindler disease, type iii: NAGA
{epilepsy, juvenile myoclonic, susceptibility to, 5}: GABRA1
{attention deficit-hyperactivity disorder, susceptibility to, 7}: TPH2
spastic paraplegia 30, autosomal recessive: KIF1A
{seasonal affective disorder, susceptibility to}: HTR2A
{glioma susceptibility 4}: GLM4
muscular dystrophy-dystroglycanopathy (congenital with brain and eye anomalies, type a, 11: B3GALNT2
hyperoxaluria, primary, type ii: GRHPR
split-hand/foot malformation 5: SHFM5
[skin/hair/eye pigmentation 9, brown/nonbrown eyes]: ASIP
spondyloepimetaphyseal dysplasia with joint laxity, type 1, with or without fractures: B3GALT6
fanconi anemia, complementation group q: ERCC4
orofacial cleft 7: NECTIN1
complement factor i deficiency: CFI
  OMIM mapping confirmed by DO. [SN]. (Human Disease Ontology, DOID_0050419)
gastrointestinal stromal tumor: SDHB, SDHC
  OMIM mapping confirmed by DO. [SN]. (Human Disease Ontology, DOID_9253)
mean platelet volume qtl5: MPVQTL5
pfeiffer syndrome: FGFR1, FGFR2
  An acrocephalosyndactylia that has_material_basis_in mutations in the FGFR1 and FGFR2 gene which results_in premature fusion located_in skull. (Human Disease Ontology, DOID_14705)
congenital disorder of glycosylation, type ij: DPAGT1
